Gene set: JHOM1
Species: Homo sapiens
Database: Harmonizome dataset CCLE Cell Line Gene Expression Profiles
Description: A immortal human ovary-derived fibroblast cell line cell that has the characteristics: Human ovary mucinous adenocarcinoma cell line. (Cell Line Ontology, CLO_0051441)
Set type: cell line
Association: gene-cell line associations by differential expression of gene across cell lines
Measurement: gene expression by microarray

High expression (301):
RBP2, NSAP11, COL4A4, C1S, CABYR, TNPO1, VCL, BBX, TNFRSF1A, MAP4K5, MTX2, HOXD4, DISP1, CDK5RAP2, CUL5, C1RL, CDH18, SLCO2B1, L1CAM, TSKU, PAAF1, DYNC1H1, ADAMTS12, COL4A3, USP40,
NSUN3, HHIPL2, L3HYPDH, SLC12A8, UBE2U, HEBP1, ABHD4, GPATCH2L, SEC23A, C1R, C14orf119, ATP13A5, PGD, FBXO2, AJUBA, RAI14, PIBF1, LRP1B, BNIP3L, KPNA1, RDX, SORBS2, LOC100505664, CWF19L2, NRG1,
CYP39A1, HOXD-AS2, GNS, SAMD5, LOC100506731, GTF2E2, SLC22A2, DYNC2H1, GALNT2, SPAG4, SQSTM1, DDX10, CCN5, TOX4, VIPAS39, NPTXR, CILP, FDX1, NEDD8, RASL10B, SEC22B, HPD, BHLHE40, SH3BP5, POLD3,
P2RY6, RNF213, PFKP, NPAT, GPC1, MOCS1, NMRAL2P, PDE3A, GSTM4, PSAP, COA8, SPARCL1, GPC5, TMEM255A, SORCS2, SPECC1, ERO1A, EPS8, MAP3K14, ITGB3, TXNRD1, DIO2, LOC100506718, ATG14, GCLM,
ENKUR, NUMBL, PPP2R1B, DNMT3B, PRCP, PTPRG, ANXA10, SH3BP4, MICU1, ZNF385D, BMP1, TRIM37, ABHD14A, MLH3, SLC6A6, LPIN1, ZNF226, PNMA2, GBE1, LOC401052, LSAMP-AS1, SERPINH1, SMOC1, HTRA4, SEMA3E,
UNKL, HTATIP2, FTH1, P4HA1, MMP25, GLP2R, MON2, CCL26, PGM2L1, RIMS4, TSPAN7, NLRP1, CAPZA3, HNRNPA3P1, INHA, ABCC1, RARB, RNF217, TTLL7, RAB6A, TM9SF1, CDC42BPB, ALDOC, COL24A1, DNMT3L,
HM13, F2RL2, HIF1A, MGAT4B, AP4S1, ACKR3, TMTC3, BNIP3, NDNF, ACOT13, PPME1, C2CD3, DNAAF9, CDKL1, MARK3, IFI27, GSDMC, B4GALT7, CARD16, SLC25A29, GOLGA5, HSPB8, UGT1A8, DNAH12, CCDC146,
TNFAIP2, PCAT6, TNFRSF9, OSBPL10, CLCA3P, RAB5A, LAMP1, PCOLCE2, NAALAD2, TEX11, ATP2C1, MCU, NECAB2, DAW1, ASPH, AQP11, ATM, ZP1, FUCA2, PLCZ1, NTNG1, PLBD2, IRF9, ACTN1, EMC1,
SETD5, CORO6, GALNT1, GALC, WFDC3, MARCHF6, RNF31, FBXO30, ERC2, PCDH7, CLN5, RRAGA, SNAI1, CFAP300, AGTR1, EGLN3, CCR1, SRP54, SLC47A2, SAMD8, ANXA2P3, GNAS-AS1, TMEM45A, VKORC1, PLEKHA2,
SPSB1, COA4, KIAA1210, SPTLC3, XRRA1, ABCC3, FAM162A, GSR, RNF169, KPNA4, BABAM2, LOC541472, MIDEAS, PKM, CRELD1, SLC7A11, MSR1, ISM2, DAD1, AKR1C1, SLC16A7, FBXL4, CDK18, SSPN, ASCC1,
PIK3C2G, PRDX1, POFUT4, SST, CP, NDST4, ZNF395, NCAM1, NDUFAF3, ME3, ERG28, ULK4, P4HA3, TTC8, ASIC2, NRCAM, NPR3, PPP1R12B, KEL, DCAF5, SPP1, PDE10A, ADAM9, WDR25, EXOC5,
CCR3, SSTR1, ME1, RELT, SYTL2, DIPK1A, TNIP3, SPCS2, DDX41, PPDPFL, AFP, FLVCR2, CA12, TINF2, NCK1, ZMAT4, RTL9, TPI1, SERPINB4, STXBP6, DRC11, IFT43, TMED10, NUBPL, PART1,
RPE65

Low expression (467):
PGAM2 ITIH6 B4GALT3 C21orf58 MYADML2 PKD1L1 TXLNA ZNF107 ANKRD35 MUC2 LOC284933 TNPO2 MIOS PCNT ASMT ENSA TMEM270 TP53TG5 PDCD1 CYP2W1 SERPINA4 WSCD1 MAS1L ZNF646 ZNF219
C5AR2 CSN3 RNF214 MRPS6 DSC3 UBE2QL1 PDS5A PI4K2B ZFPM1 KRTAP3-2 ABCB10 TIMM13 MYL10 SLC67A1-AS NIFK NEU1 PYY ORMDL1 FUT5 SEC14L5 LOC100506473 SLC16A11 DNAJB8 MASP2 ZSCAN25
HRH2 POLR2D CEND1 AIFM3 ADCK2 GPHA2 CD28 PRDM6 NAPSB TLR8-AS1 SP3 INA ZNF273 ZNF800 GSG1L CCDC33 RAD23A MAN2A2 ZNF430 RSPO4 NCR1 FZR1 PLEKHB2 LOC100507006 ADGRG5
MMD2 ZRANB3 AKAP8 BCL7B AJAP1 C16orf86 IL36R ZNF85 RPL37A LOC100506679 TCL6 EMX2OS FFAR1 UBB DDX39A NFXL1 CCDC8 CNNM1 GAST KCNS1 LBP SYT5 LANCL2 NKD1 LILRA1
EFNB1 TMEM33 SYP FASN SNCA CEMP1 HAX1 LOC100506016 GIPC3 ESRRA FAM181A NLRP4 IL17D DIO3 UGT3A1 OLA1 C22orf46P H2AZ2 ALX3 TGFBRAP1 RP9 LOC100506406 UPF1 TONSL THEM6
RTBDN LTC4S SDE2 ANKRD45 FMNL3 ACE MAU2 GET4 ZNF138 MEPCE GJA5 PUS7 IAPP POLR2J4 TRIM63 SMG7 CHRNB2 USP16 NR2C2AP PARVG PLK5 IWS1 PAEP GATAD2A SLC28A3
TTC13 CAMKV WT1 IRF5 ITGAL INKA2 DDX56 SLC29A1 DDX59 ENOSF1 BTNL3 MPPED1 NIF3L1 POLD2 FUT7 CST6 GOLGA7B LRFN5 ATP2B3 INGX CNNM3 TYROBP FRYL RUNDC3A PEX1
LSM4 MRM2 TRAPPC10 KLF16 SSTR4 OR5AK4P BRCA2 RSBN1L PLAC4 NAT8 FRMD8 SAP30L QRICH2 TMEM209 GARS1 SETD6 REEP2 LINC00593 NMRAL1 SMIM7 ITIH1 R3HDM1 ZNF586 LRRC15 MRPL54
CDC42SE1 SRD5A2 RRP1B PMS1 HINT2 ZNF471 ARMC6 TRIML1 NUDCD3 DESI2 GKN2 PFDN2 PIN1P1 SLC37A2 SFXN4 FCHSD2 CIAO1 CCDC85A ARHGAP9 DUS3L SLC30A9 HCFC1 C3orf22 TRAPPC14 ADARB2
TSNAXIP1 ORC5 KIAA1614 CCT6A PRSS22 NXPH1 CFAP410 CRCP ZFP36L2 ENPP7 IER2 MED26 SLBP FOXK1 PRPF40A TMEM176B RABIF SFRP5 SGTA MYOD1 LDB3 DMC1 ACBD6 ANKRD23 RBM34
TRIL ANKRD65 REG3A N4BP3 GFI1B CPXM1 HCRTR2 FLAD1 C11orf87 GAMT RAB11FIP4 EPN3 GNAO1 JTB SUGP1 CBFB MIAT TMEM31 LORICRIN GUF1 DDX6 CCDC63 IHH HNF1A CST1
CDR1 ANKRD39 TOR3A PCDHA10 ING3 DYRK1A DAZAP1 NUP42 SNX8 ECEL1 MC5R GRIA1 PLEKHJ1 C2CD2L OR7A17 ERCC3 MRPL40 PAXIP1 IL21 MPP1 CRYGD NTAQ1 XG PDAP1 ELOF1
ATIC KRT3 TSN MRPL32 ZNF117 LOC100133461 BICDL1 NUP50 LRRC3 CFAP298 KHSRP TRIR LIPT1 NDOR1 SNORA74A TMEM121B PSMA2 PDE4A H2AX PNLIP PARD6A WDR83 MAP2K7 SIPA1 UBA52
ABCB11 PAQR7 NEMP2 LRRC56 DYNLT2 MCM6 PSCA NSD1 GTPBP10 TIMM44 NLGN3 SCOC LENEP CCDC70 CYP20A1 UFSP1 TRIB3 LOC100505555 GTF2A1 ACTR1B GRIK5 SFXN2 GATC CD72 TRAV24
GRM2 MUC5AC CADPS SLC13A3 PABPC4 SPEM1 TJP2 SSBP4 GOLGA6L2 HCK TFF1 ARHGEF19 RNF32-DT ANK1 BHMT2 ZNF524 LCN15 SEC14L4 P2RX7 PPIL3 IPCEF1 CNTFR DNAH17 GGCT COA5
ADSS2 C20orf173 E2F8 APBA1 KLF2 TRAV34 AGAP11 SLC6A17 SMYD1 CYCS C14orf180 NPM2 SIGIRR SPACA1 CENPU CPNE5 MS4A14 PNCK SLCO4A1 ATP6V0E2 SLC22A6 SLC25A40 MROH6 LOC100506725 NIM1K
ENKD1 IGFLR1 SLC25A5-AS1 EPHA8 CNMD VWA3B AQP2 ADIRF UBE2K TAF5 ATP23 ABLIM2 TYW1 FAM81A SCN5A SYCE3 ADGRF2P HLA-DRB6 TIGD3 HHLA2 SFTA3 REV1 ZNF562 EFCAB6 GABPA
DOHH SDHC CASP2 C6orf52 EZH2 RNPS1 ZNF683 CDH23 ZMYND10 PMVK ZNF282 SYNJ1 PAH TNNI2 MFNG ARHGEF4 LRCH4 SFT2D3 DNAJC2 CSNK1G2 IL19 HYLS1 INPP5F KLHL1 CD27
GCM1 LRRC45 ROBO3 PLXNB3 ZNF708 HSPB7 IQCF3 CBLL1 GLP1R PPIG ZNF680 DNLZ ASF1B RPRD2 FLT1 TNFSF11 CFAP47
